water transport
Canis lupus familiaris, Gene Ontology annotations

The directed movement of water (H2O) into, out of or within a cell, or between cells, by means of some agent such as a transporter or pore.

Identifier: GO:0006833
Parent terms: is a fluid transport
Child terms with annotated genes: renal water transport (2); transepithelial water transport (3)
Aspect: biological process
Evidence codes: IBA biological aspect of ancestor; IEA electronic annotation; ISS sequence or structural similarity

Genes annotated directly (5):
- AQP10 (aquaporin 10): involved in, IEA; IBA
- MIP (major intrinsic protein of lens fiber): involved in, ISS; IBA; IEA
- AQP2 (aquaporin 2): involved in, IBA; IEA; ISS
- AQP1 (aquaporin 1): involved in, ISS; IEA
- CFTR (CF transmembrane conductance regulator): involved in, IBA

Genes annotated directly: involved in, IBA; IEA (4):
AQP8, AQP6, AQP3, AQP9

Genes annotated directly: involved in, IEA (7):
A0A8I3S379, AQP11, AQP4, AQP7, SLC14A1, SLC4A11, UPK3A

Further genes annotated to more specific terms (2):
- AVPR2 (arginine vasopressin receptor 2)
- PKP1 (plakophilin 1)
